# Aplasia/Hypoplasia of the uvula

Organism: Homo sapiens
Source: Human Phenotype Ontology gene annotations

Underdevelopment or absence of the uvula.

Genes with this phenotype in their diseases (23):
- ERCC4 (ERCC excision repair 4, endonuclease catalytic subunit): Fanconi anemia (ORPHA:84, occasional)
- BRIP1 (BRCA1 interacting DNA helicase 1): Fanconi anemia (ORPHA:84, occasional)
- RFWD3 (ring finger and WD repeat domain 3): Fanconi anemia (ORPHA:84, occasional)
- FANCE (FA complementation group E): Fanconi anemia (ORPHA:84, occasional)
- FANCC (FA complementation group C): Fanconi anemia (ORPHA:84, occasional)
- FANCB (FA complementation group B): Fanconi anemia (ORPHA:84, occasional)
- FANCA (FA complementation group A): Fanconi anemia (ORPHA:84, occasional)
- BRCA1 (BRCA1 DNA repair associated): Fanconi anemia (ORPHA:84, occasional)
- UBE2T (ubiquitin conjugating enzyme E2 T): Fanconi anemia (ORPHA:84, occasional)
- RAD51 (RAD51 recombinase): Fanconi anemia (ORPHA:84, occasional)
- FANCI (FA complementation group I): Fanconi anemia (ORPHA:84, occasional)
- BRCA2 (BRCA2 DNA repair associated): Fanconi anemia (ORPHA:84, occasional)
- MAD2L2 (mitotic arrest deficient 2 like 2): Fanconi anemia (ORPHA:84, occasional)
- FANCF (FA complementation group F): Fanconi anemia (ORPHA:84, occasional)
- PALB2 (partner and localizer of BRCA2): Fanconi anemia (ORPHA:84, occasional)
- SLX4 (SLX4 structure-specific endonuclease subunit): Fanconi anemia (ORPHA:84, occasional)
- FAAP100 (FA core complex associated protein 100): Fanconi anemia (ORPHA:84, occasional)
- FANCM (FA complementation group M): Fanconi anemia (ORPHA:84, occasional)
- FANCL (FA complementation group L): Fanconi anemia (ORPHA:84, occasional)
- RAD51C (RAD51 paralog C): Fanconi anemia (ORPHA:84, occasional)
- FANCG (FA complementation group G): Fanconi anemia (ORPHA:84, occasional)
- XRCC2 (X-ray repair cross complementing 2): Fanconi anemia (ORPHA:84, occasional)
- FANCD2 (FA complementation group D2): Fanconi anemia (ORPHA:84, occasional)

Further genes annotated to more specific terms (10):
AMOTL1, DST, DVL1, FBXO11, NXN, PI4KA, PRR12, ROR2, SPTBN1, WDR35

Identifier: HP:0010293
Synonyms: Aplasia/hypoplasia of palatine uvula
Parent terms: is a Abnormal uvula morphology
Child terms with annotated genes: Absent uvula (5); Short uvula (5)
